Gene set: embryonic digestive tract morphogenesis (GO:0048557)
Species: Caenorhabditis elegans
Database: WormEnrichr library GO Biological Process GeneRIF Predicted zscore
Set type: genes predicted for the term from their co-expression with genes already linked to it

Genes (200):
aat-3, afd-1, ajm-1, alg-1, apa-2, arrd-4, atf-6, atg-2, attf-4, B0228.6, B0250.12, B0353.1, baz-2, bed-2, C05A9.2, C06B8.7, C16H3.3, C33D9.5, C52B9.8, cam-1, cbp-1, cdc-25.2, cdh-1, cdh-3, cdh-4,
cdh-9, ced-11, ceh-20, ceh-27, ceh-6, cest-17, chd-3, chd-7, chts-1, clec-78, cnt-2, coh-1, col-76, crb-1, cst-1, cst-2, D2005.6, daf-19, daf-3, ddr-1, ddr-2, dep-1, dex-1, dgn-1, din-1,
dip-2, dlg-1, dpy-21, dpy-22, dpy-27, dys-1, ebax-1, efn-4, egl-27, egl-30, egl-44, egl-46, ephx-1, epi-1, eri-12, F08G2.7, F10G8.8, F14B4.1, F25F8.1, F26F12.3, F46H5.4, F47G4.4, F52G3.1, F53B3.5, faxc-1,
fbxc-51, fln-2, frm-2, frm-5.1, frm-7, gap-2, gck-4, gei-4, gei-8, gogo-1, grdn-1, hbl-1, hlb-1, hmr-1, hpk-1, hst-3.2, ifa-3, igcm-1, igcm-2, igcm-3, jac-1, jmjd-3.1, K01A2.3, K09F5.6, K10B4.3,
K10C3.4, kal-1, kpc-1, lam-1, lam-2, lam-3, ldb-1, let-413, let-526, lgl-1, lin-17, lin-59, lit-1, lrch-1, lrk-1, lron-11, lrp-2, mab-20, madd-2, magi-1, mec-8, mig-10, mig-15, mig-38, miz-1,
myrf-2, ncam-1, ncx-3, nhr-25, nhr-46, nlr-1, nsy-1, osg-1, pha-4, pkn-1, plx-2, pqn-15, ptp-1, ptp-3, ptr-25, ptrn-1, pxd-1, R03H10.2, R09E10.5, rga-2, rga-9, rho-1, rig-1, rsf-1, sax-3,
scd-1, sdn-1, sec-16A.2, set-16, set-19, shn-1, sma-9, sor-1, spc-1, src-1, sup-26, sup-37, syd-2, syd-9, syg-1, syg-2, T04F8.9, T09B4.5, T26C12.3, tag-278, ten-1, tln-1, toca-1, toe-4, tol-1,
ttx-1, ttyh-1, unc-33, unc-44, unc-5, unc-51, unc-53, unc-70, unc-73, unc-84, vab-1, vab-15, vab-3, vav-1, ver-3, W01C8.5, W03G11.4, Y39G10AR.11, Y43F8C.3, Y64G10A.7, Y75B8A.6, zag-1, zfp-1, zoo-1, ztf-6
